# neuroendocrine tumor cell

Organism: Homo sapiens
Source: Harmonizome dataset TISSUES Text-mining Tissue Protein Expression Evidence Scores
Set type: tissue
Association: protein-tissue associations from automated text-mining of biomedical literature
Measurement: association by text-mining

A cell of any of a diverse group of tumors containing neurosecretory cells that cause endocrine dysfunction, most are carcinoids or carcinomas. They occur most often in the gastrointestinal tract, in bronchial and tracheal mucous membranes, and in teratoid ovarian tumors. (BRENDA Tissue and Enzyme Source Ontology, BTO_0001407)

Genes (85):
CHGA ADGRG4 SAMD8 OR51E1 SERPINA10 NKX2-3 SPOCK1 PLCB3 STC1 INSM1 DDX53 CCK SST ENO2 STMN1 IFNA1 PPIC MTOR SYP STMN2 RAPGEF4 PDCD4 RPS6KB1 CXCL14 CISH
AR VAMP3 TRPM8 AKT1 PCSK1 IGF1R GRIA2 TMSB4X MAP2K1 NPS GLP1R PNMA2 IGF1 PSENEN PYY CLDN4 ALG9 NR0B1 SLC5A5 GRP SNAP23 CREBBP MAPK1 CXCR1 CCND3
CSN1S1 IFNL2 S100A3 TSC2 SERPINA1 PIK3CA VCL CCKAR ANGPT2 MECOM PDGFRB KLF10 GCG CALR FOXM1 APLP2 MSH3 GIP CRYGD CLCN3 RCC1 ALCAM PTPN6 ADCYAP1 PTPN11
GHRH SSTR2 ASCL1 HCRT ISL1 MYC LAMP1 GRM1 MEN1 BCL2L11
